# 12037678-Table2

Organism: Homo sapiens
Source: Harmonizome dataset GeneSigDB Published Gene Signatures
Set type: PubMedID
Association: gene-PubMedID associations by PubMedID of publication reporting gene signature
Measurement: association by data aggregation

Genes (23):
GRM5, MECP2, MYT1L, ETV5, SERPINB9, SCG2, SNCB, KALRN, ESRRG, PIP5K1A, PTPRN, KCNAB1, FAM161A, ALDH1A1, SNAP25, MICAL2, RPH3A, ATRX, OLFM1, SLC1A2, RGS7, INA, THBS2

Study: PMID:12037678
Link: http://genesigdb.org/genesigdb/signaturedetail.jsp?signatureId=12037678-Table2
